GOBP_TOLL_LIKE_RECEPTOR_3_SIGNALING_PATHWAY
Homo sapiens, MSigDB 2026.2.Hs, GO biological process

toll-like receptor 3 signaling pathway

Exact source: GO:0034138

Members (23):
- F2RL1 (F2R like trypsin receptor 1)
- HAVCR2 (hepatitis A virus cellular receptor 2)
- IKBKB (inhibitor of nuclear factor kappa B kinase subunit beta)
- IRF1 (interferon regulatory factor 1)
- IRF2 (interferon regulatory factor 2)
- MAP3K7 (mitogen-activated protein kinase kinase kinase 7)
- OAS1 (2'-5'-oligoadenylate synthetase 1)
- PTPN22 (protein tyrosine phosphatase non-receptor type 22)
- RFTN1 (raftlin, lipid raft linker 1)
- RNF170 (ring finger protein 170)
- SCIMP (SLP adaptor and CSK interacting membrane protein)
- SRC (SRC proto-oncogene, non-receptor tyrosine kinase)
- TICAM1 (TIR domain containing adaptor molecule 1)
- TIRAP (TIR domain containing adaptor protein)
- TLR3 (toll like receptor 3)
- TNF (tumor necrosis factor)
- TNFAIP3 (TNF alpha induced protein 3)
- TNIP2 (TNFAIP3 interacting protein 2)
- TRAF6 (TNF receptor associated factor 6)
- TRIM3 (tripartite motif containing 3)
- UBQLN1 (ubiquilin 1)
- UNC93B1 (unc-93B1 regulator of TLR signaling)
- WDFY1 (WD repeat and FYVE domain containing 1)
